# HB9

Organism: Homo sapiens
Source: Harmonizome dataset MotifMap Predicted Transcription Factor Targets
Set type: transcription factor
Association: target gene-transcription factor associations predicted using known transcription factor binding site motifs
Measurement: association by computational motif search

motor neuron and pancreas homeobox 1. This gene encodes a nuclear protein, which contains a homeobox domain and is a transcription factor. Mutations in this gene result in Currarino syndrome, an autosomic dominant congenital malformation. Alternatively spliced transcript variants encoding different isoforms have been found for this gene. [provided by RefSeq, Sep 2009] (NCBI Entrez Gene Database, 3110)

Genes (2):
- PRDM1 (PR/SET domain 1)
- TLE4 (TLE family member 4, transcriptional corepressor)
